microRNA set: Regulation of TP53 Activity
Species: Homo sapiens
Database: miEAA, miRPathDB Reactome mature

microRNAs (57):
hsa-miR-10b-5p, hsa-miR-1255a, hsa-miR-1255b-5p, hsa-miR-125a-5p, hsa-miR-125b-5p, hsa-miR-130a-3p, hsa-miR-130b-3p, hsa-miR-133b, hsa-miR-182-5p, hsa-miR-184, hsa-miR-193a-5p, hsa-miR-193b-3p, hsa-miR-19a-3p, hsa-miR-19b-3p, hsa-miR-200c-3p, hsa-miR-21-5p, hsa-miR-223-3p, hsa-miR-24-3p, hsa-miR-26a-5p, hsa-miR-29b-3p, hsa-miR-301a-3p, hsa-miR-301b-3p, hsa-miR-3118, hsa-miR-345-3p, hsa-miR-365a-3p,
hsa-miR-3666, hsa-miR-376c-3p, hsa-miR-382-3p, hsa-miR-4295, hsa-miR-4527, hsa-miR-454-3p, hsa-miR-4661-3p, hsa-miR-4725-5p, hsa-miR-4777-5p, hsa-miR-518d-5p, hsa-miR-518e-5p, hsa-miR-518f-5p, hsa-miR-519a-5p, hsa-miR-519b-5p, hsa-miR-519c-5p, hsa-miR-520c-5p, hsa-miR-522-5p, hsa-miR-523-5p, hsa-miR-548as-3p, hsa-miR-548at-3p, hsa-miR-548ay-3p, hsa-miR-5696, hsa-miR-574-3p, hsa-miR-579-3p, hsa-miR-6069,
hsa-miR-615-3p, hsa-miR-625-3p, hsa-miR-6503-5p, hsa-miR-6505-5p, hsa-miR-664b-3p, hsa-miR-6894-5p, hsa-miR-766-5p
